Organism: Rattus norvegicus
Source: Gene Ontology annotations
Aspect: biological process
Evidence codes: ISO sequence orthology

Genes annotated directly (1):
- Adarb1 (adenosine deaminase, RNA-specific, B1): acts upstream of or within, ISO

GO term: hypoglossal nerve morphogenesis
The process in which the anatomical structure of the hypoglossal nerve is generated and organized. This motor nerve innervates all the intrinsic and all but one of the extrinsic muscles of the tongue.
Identifier: GO:0021618
Parent terms: is a cranial nerve morphogenesis; part of hypoglossal nerve development
